Slc2a1
Mus musculus, miEAA, NPInter mature

microRNAs (9):
mmu-miR-3471, mmu-miR-1195, mmu-miR-22-3p, mmu-miR-182-5p, mmu-miR-186-3p, mmu-miR-881-3p, mmu-miR-34a-5p, mmu-miR-148a-3p, mmu-miR-449a-5p
